Organism: Mus musculus
Source: Mouse Genome Informatics, Mammalian Phenotype annotations of single-gene genotypes

Genes whose perturbation gives this phenotype (2):
- Kif5c (kinesin family member 5C): Kif5c<tm1Noh>/Kif5c<tm1Noh> PMID:10964943
- Bax (BCL2-associated X protein): Bax<tm1Sjk>/Bax<tm1Sjk> PMID:23522042; Bax<tm1Sjk>/Bax<tm1Sjk> PMID:15836427

Further genes annotated to more specific terms (41):
- Nrl (neural retina leucine zipper gene)
- Notch1 (notch 1)
- Foxn4 (forkhead box N4)
- Ptk7 (PTK7 protein tyrosine kinase 7)
- Emx2 (empty spiracles homeobox 2)
- Hes1 (hes family bHLH transcription factor 1)
- Rorb (RAR-related orphan receptor beta)
- Mapk8 (mitogen-activated protein kinase 8)
- Panx1 (pannexin 1)
- Six1 (sine oculis-related homeobox 1)
- Barhl2 (BarH like homeobox 2)
- Prph2 (peripherin 2)
- Ptf1a (pancreas specific transcription factor, 1a)
- Dscam (DS cell adhesion molecule)
- Lrrn1 (leucine rich repeat protein 1, neuronal)
- Neurod1 (neurogenic differentiation 1)
- Jag2 (jagged 2)
- Pou4f2 (POU domain, class 4, transcription factor 2)
- Gdf11 (growth differentiation factor 11)
- Cdkn1b (cyclin dependent kinase inhibitor 1B)
- Pdcd1 (programmed cell death 1)
- Hes5 (hes family bHLH transcription factor 5)
- Nog (noggin)
- Dscaml1 (DS cell adhesion molecule like 1)
- Fgfr3 (fibroblast growth factor receptor 3)
- Atoh7 (atonal bHLH transcription factor 7)
- Map3k1 (mitogen-activated protein kinase kinase kinase 1)
- Ngfr (nerve growth factor receptor (TNFR superfamily, member 16))
- Epor (erythropoietin receptor)
- Eya1 (EYA transcriptional coactivator and phosphatase 1)
- Gsdme (gasdermin E)
- Crsl
- Fgfr1 (fibroblast growth factor receptor 1)
- Gfi1 (growth factor independent 1 transcription repressor)
- Chd7 (chromodomain helicase DNA binding protein 7)
- Vangl2 (VANGL planar cell polarity 2)
- Ncam1 (neural cell adhesion molecule 1)
- Spry2 (sprouty RTK signaling antagonist 2)
- Cm (coloboma deletion region)
- Nr2f1 (nuclear receptor subfamily 2, group F, member 1)
- Jag1 (jagged 1)

Phenotype: increased sensory neuron number
greater than normal numbers of cells that innervate an effector (muscle or glandular) tissue and are responsible for transmission of sensory impulses
Identifier: MP:0006006
Parent terms: is a abnormal sensory neuron morphology; is a increased neuron number
Child terms with annotated genes: increased retina ganglion cell number (8); increased vestibular hair cell number (3); increased cochlear hair cell number (22); increased retina photoreceptor cell number (7); increased amacrine cell number (6)
